# activation of Janus kinase activity (GO:0042976)

Organism: Mus musculus
Source: miEAA, GO Annotations indirect mature

microRNAs (19):
- mmu-miR-184-3p
- mmu-miR-1843a-5p
- mmu-miR-1903
- mmu-miR-1949
- mmu-miR-1955-3p
- mmu-miR-207
- mmu-miR-28a-5p
- mmu-miR-296-5p
- mmu-miR-297b-3p
- mmu-miR-375-3p
- mmu-miR-450b-3p
- mmu-miR-466a-3p
- mmu-miR-466d-3p
- mmu-miR-466e-3p
- mmu-miR-466l-3p
- mmu-miR-467g
- mmu-miR-5101
- mmu-miR-692
- mmu-miR-708-5p
